digestive tract morphogenesis (GO:0048546)
Drosophila melanogaster, FlyEnrichr library GO Biological Process GeneRIF Predicted zscore

Set type: genes predicted for the term from their co-expression with genes already linked to it

Genes (81):
18w, ab, AGO1, Antp, ara, Blimp-1, bou, bowl, ci, Cip4, Cirl, comm, Dad, dally, Dll, Doc2, drl, ds, dve, ec, EcR, ed, Egfr, elB, emc,
en, Eph, esn, ewg, eyg, Fas3, fj, ft, fz2, Gli, grh, grn, hh, hid, hth, Inx2, Inx3, mew, mirr, NetA, nkd, noc, Nrg, Nrx-IV, numb,
ogre, Pcf11, PKD, PlexB, pyr, robo2, rols, salm, sas, scrib, Sema2b, Ser, shg, sinu, sog, Sxl, tara, TBPH, ths, tkv, Toll-6, Toll-7, trn, tup, uif,
vari, vg, vvl, wg, wit, wnd
